# GW5074

Organism: Homo sapiens
Source: Harmonizome dataset DGIdb Drug Targets 2026
Set type: drug
Association: protein-drug associations by data aggregation and curation
Measurement: association by data aggregation

Genes (21):
- STAT6 (signal transducer and activator of transcription 6)
- RAF1 (Raf-1 proto-oncogene, serine/threonine kinase)
- APOBEC3G (apolipoprotein B mRNA editing enzyme catalytic subunit 3G)
- NFKB1 (nuclear factor kappa B subunit 1)
- BLM (BLM RecQ like helicase)
- RGS4 (regulator of G protein signaling 4)
- MPHOSPH8 (M-phase phosphoprotein 8)
- KAT2A (lysine acetyltransferase 2A)
- ALOX15 (arachidonate 15-lipoxygenase)
- RECQL (RecQ like helicase)
- CBX1 (chromobox 1)
- USP1 (ubiquitin specific peptidase 1)
- HPGD (15-hydroxyprostaglandin dehydrogenase)
- KCNH2 (potassium voltage-gated channel subfamily H member 2)
- HSD17B10 (hydroxysteroid 17-beta dehydrogenase 10)
- CYP2C9 (cytochrome P450 family 2 subfamily C member 9)
- MAPT (microtubule associated protein tau)
- VDR (vitamin D receptor)
- CYP1A2 (cytochrome P450 family 1 subfamily A member 2)
- EHMT2 (euchromatic histone lysine methyltransferase 2)
- CYP3A4 (cytochrome P450 family 3 subfamily A member 4)

Link: https://dgidb.org/results?searchType=drug&searchTerms=GW5074
